abolished protein localization during meiotic cell cycle
Schizosaccharomyces pombe, PomBase single-locus phenotype annotations

A cell phenotype in which a protein does not localize to, and is therefore absent from, a place where it is normally found during the meiotic cell cycle.

Identifier: FYPO:0005208
Synonyms: abolished protein localisation during meiotic cell cycle; protein localization abolished during meiotic cell cycle
Parent terms: is a abolished protein localization; is a abnormal protein localization during meiotic cell cycle; is a localization phenotype during meiotic cell cycle
Child terms with annotated genes: abolished protein localization to meiotic spindle pole body (10); abolished protein localization to prospore membrane during meiosis II with protein mislocalized to plasma membrane (1); abolished protein localization to meiotic spindle during meiosis I (2); abolished protein localization to meiotic spindle during meiosis II (2); abolished protein localization to centromere central core during meiosis I (1); abolished protein localization to centromere during meiotic prophase II (3); abolished protein localization to prospore septin ring (4); abolished protein localization to prospore wall (1)

Genes whose perturbation gives this phenotype (1):
- erh1 (protein erh1): erh1-I11R,L13R (amino_acid_mutation, Not assayed or wild type, microscopy) PMID:31974447

Further genes annotated to more specific terms (20):
- act1 (actin)
- bqt1 (bouquet formation protein Bqt1)
- bub1 (protein kinase Bub1)
- byr4 (two-component GAP Byr4)
- cam1 (calmodulin)
- cdc11 (SIN component scaffold protein cdc11)
- cdc16 (two-component GAP Cdc16)
- dhc1 (dynein heavy chain, minus-end directed microtubule motor Dhc1)
- dli1 (meiotic dynein intermediate light chain Dli1/Dil1)
- hhp1 (serine/threonine protein kinase (CK1 family) Hhp1)
- hhp2 (serine/threonine protein kinase (CK1 family) Hhp2)
- meu10 (GPI-anchored protein Meu10)
- sgo1 (shugoshin Sgo1)
- spn2 (septin spn2)
- spn5 (meiotic septin Spn5)
- spn6 (septin Spn6)
- spn7 (meiotic septin Spn7)
- spo13 (protein Spo13)
- spo15 (mitotic and meiotic spindle pole body protein, gamma tubulin complex linker-related Spo15)
- spo7 (ArfGEF Spo7)
